# positive regulation of skeletal muscle tissue development

Organism: Bos taurus
Source: Gene Ontology annotations
Aspect: biological process
Evidence codes: ISS sequence or structural similarity

Any process that activates, maintains or increases the rate of skeletal muscle tissue development.

Genes annotated directly (1):
- MEF2C (myocyte enhancer factor 2C): involved in, ISS

Further genes annotated to more specific terms (7):
MYF5, MYF6, DLL1, MYOD1, ACTN3, MYOG, SHOX2

Identifier: GO:0048643
Synonyms: up regulation of skeletal muscle development; up-regulation of skeletal muscle development; upregulation of skeletal muscle development
Parent terms: is a positive regulation of striated muscle tissue development; is a regulation of skeletal muscle tissue development
Regulates: positively regulates skeletal muscle tissue development
Child terms with annotated genes: positive regulation of skeletal muscle tissue growth (2); positive regulation of skeletal muscle fiber development (6)
